Organism: Homo sapiens
Source: Probes & Drugs

Targets (4):
- MAPK12 (mitogen-activated protein kinase 12): biochemical pActivity 6.22
- MAPK11 (mitogen-activated protein kinase 11): biochemical pActivity 6.22
- MAPK14 (mitogen-activated protein kinase 14): inhibitor; biochemical pActivity 7.17
- MAPK13 (mitogen-activated protein kinase 13): biochemical pActivity 6.22

Compound: SC-102
